PMC10248086-BLOODA ADV-2022-008787-mmc5.xlsx-RUNX1-TF RUNX1
Homo sapiens, Enrichr library Rummagene transcription factors

Study: PMC10248086
Set type: gene sets mined from supplementary tables of open-access papers
Resource: https://rummagene.com/

Genes (73):
- ABL1 (ABL proto-oncogene 1, non-receptor tyrosine kinase)
- APEX1 (apurinic/apyrimidinic endodeoxyribonuclease 1)
- AR (androgen receptor)
- ARNT (aryl hydrocarbon receptor nuclear translocator)
- ATF2 (activating transcription factor 2)
- BCL3 (BCL3 transcription coactivator)
- BCL6 (BCL6 transcription repressor)
- BRCA1 (BRCA1 DNA repair associated)
- CEBPA (CCAAT enhancer binding protein alpha)
- CREB1 (cAMP responsive element binding protein 1)
- CTCF (CCCTC-binding factor)
- DNMT1 (DNA methyltransferase 1)
- E2F1 (E2F transcription factor 1)
- EGR1 (early growth response 1)
- EP300 (EP300 lysine acetyltransferase)
- ESR1 (estrogen receptor 1)
- ESR2 (estrogen receptor 2)
- ETS1 (ETS proto-oncogene 1, transcription factor)
- FHL2 (four and a half LIM domains 2)
- FLI1 (Fli-1 proto-oncogene, ETS transcription factor)
- FOS (Fos proto-oncogene, AP-1 transcription factor subunit)
- FOXO3 (forkhead box O3)
- GATA1 (GATA binding protein 1)
- GATA3 (GATA binding protein 3)
- GFI1 (growth factor independent 1 transcriptional repressor)
- HDAC1 (histone deacetylase 1)
- HDAC2 (histone deacetylase 2)
- HDAC3 (histone deacetylase 3)
- HDAC4 (histone deacetylase 4)
- HDAC9 (histone deacetylase 9)
- HIF1A (hypoxia inducible factor 1 subunit alpha)
- HOXA9 (homeobox A9)
- HSF1 (heat shock transcription factor 1)
- IRF9 (interferon regulatory factor 9)
- JUN (Jun proto-oncogene, AP-1 transcription factor subunit)
- JUND (JunD proto-oncogene, AP-1 transcription factor subunit)
- KLF5 (KLF transcription factor 5)
- LEF1 (lymphoid enhancer binding factor 1)
- MEF2C (myocyte enhancer factor 2C)
- MYB (MYB proto-oncogene, transcription factor)
- NFKB1 (nuclear factor kappa B subunit 1)
- NFKBIA (NFKB inhibitor alpha)
- NKX3-1 (NK3 homeobox 1)
- NR1H4 (nuclear receptor subfamily 1 group H member 4)
- NR1I2 (nuclear receptor subfamily 1 group I member 2)
- NR3C1 (nuclear receptor subfamily 3 group C member 1)
- PARP1 (poly(ADP-ribose) polymerase 1)
- PAX5 (paired box 5)
- PGR (progesterone receptor)
- POU2F1 (POU class 2 homeobox 1)
- PPARG (peroxisome proliferator activated receptor gamma)
- REL (REL proto-oncogene, NF-kB subunit)
- RELA (RELA proto-oncogene, NF-kB subunit)
- RUNX2 (RUNX family transcription factor 2)
- RUNX3 (RUNX family transcription factor 3)
- SATB1 (SATB homeobox 1)
- SMAD3 (SMAD family member 3)
- SP1 (Sp1 transcription factor)
- SP3 (Sp3 transcription factor)
- SPI1 (Spi-1 proto-oncogene)
- SRF (serum response factor)
- STAT1 (signal transducer and activator of transcription 1)
- STAT3 (signal transducer and activator of transcription 3)
- STAT6 (signal transducer and activator of transcription 6)
- TAL1 (TAL bHLH transcription factor 1, erythroid differentiation factor)
- TCF4 (transcription factor 4)
- TNFAIP3 (TNF alpha induced protein 3)
- TP53 (tumor protein p53)
- TWIST1 (twist family bHLH transcription factor 1)
- USF1 (upstream transcription factor 1)
- WT1 (WT1 transcription factor)
- ZFP36 (ZFP36 zinc finger CCCH-type)
- ZNF382 (zinc finger protein 382)
